Set: Autoinflammation-PLCG2-associated antibody deficiency-immune dysregulation ORPHA:324530
Species: Homo sapiens
Database: Enrichr library Orphanet Augmented 2021
Set type: genes associated with a disease
Resource: http://www.orphadata.org/

Genes (101):
- AC002543
- AC003989
- ADAM32 (ADAM metallopeptidase domain 32)
- AL023806
- ANKRD30BL (ankyrin repeat domain 30B like)
- AP000769
- AP004289
- AP004290
- BIRC6 (baculoviral IAP repeat containing 6)
- BMP2KL (BMP2 inducible kinase like (pseudogene))
- BTBD18 (BTB domain containing 18)
- CDC42EP3P1 (CDC42 effector protein 3 pseudogene 1)
- CHCHD4P5 (coiled-coil-helix-coiled-coil-helix domain containing 4 pseudogene 5)
- DDX18P5 (DEAD-box helicase 18 pseudogene 5)
- DPRXP1 (divergent-paired related homeobox pseudogene 1)
- GDAP2 (ganglioside induced differentiation associated protein 2)
- H1-2 (H1.2 linker histone, cluster member)
- H1-3 (H1.3 linker histone, cluster member)
- H1-4 (H1.4 linker histone, cluster member)
- H1-5 (H1.5 linker histone, cluster member)
- H2AC11 (H2A clustered histone 11)
- H2AC12 (H2A clustered histone 12)
- H2AC13 (H2A clustered histone 13)
- H2AC14 (H2A clustered histone 14)
- H2AC16 (H2A clustered histone 16)
- H2AC17 (H2A clustered histone 17)
- H2AC20 (H2A clustered histone 20)
- H2AC21 (H2A clustered histone 21)
- H2AC4 (H2A clustered histone 4)
- H2AC7 (H2A clustered histone 7)
- H2AC8 (H2A clustered histone 8)
- H2BC10 (H2B clustered histone 10)
- H2BC13 (H2B clustered histone 13)
- H2BC14 (H2B clustered histone 14)
- H2BC15 (H2B clustered histone 15)
- H2BC17 (H2B clustered histone 17)
- H2BC18 (H2B clustered histone 18)
- H2BC3 (H2B clustered histone 3)
- H2BC4 (H2B clustered histone 4)
- H2BC5 (H2B clustered histone 5)
- H2BC7 (H2B clustered histone 7)
- H2BC8 (H2B clustered histone 8)
- H3C1 (H3 clustered histone 1)
- H3C11 (H3 clustered histone 11)
- H3C13 (H3 clustered histone 13)
- H3C14 (H3 clustered histone 14)
- H3C15 (H3 clustered histone 15)
- H3C2 (H3 clustered histone 2)
- H3C3 (H3 clustered histone 3)
- H3C7 (H3 clustered histone 7)
- H4C1 (H4 clustered histone 1)
- H4C11 (H4 clustered histone 11)
- H4C13 (H4 clustered histone 13)
- H4C14 (H4 clustered histone 14)
- H4C16 (H4 histone 16)
- H4C2 (H4 clustered histone 2)
- H4C3 (H4 clustered histone 3)
- H4C4 (H4 clustered histone 4)
- H4C5 (H4 clustered histone 5)
- H4C6 (H4 clustered histone 6)
- H4C8 (H4 clustered histone 8)
- HELB (DNA helicase B)
- HNRNPA1P54 (heterogeneous nuclear ribonucleoprotein A1 pseudogene 54)
- HNRNPRP1 (heterogeneous nuclear ribonucleoprotein R pseudogene 1)
- KRT18P31 (keratin 18 pseudogene 31)
- KRT18P57 (keratin 18 pseudogene 57)
- METTL21AP1 (methyltransferase like 21A pseudogene 1)
- MGA (MAX dimerization protein MGA)
- NOPCHAP1 (NOP protein chaperone 1)
- NRSN1 (neurensin 1)
- NUGGC (nuclear GTPase, germinal center associated)
- PDHA1P1 (PDHA1 pseudogene 1)
- PLCG2 (phospholipase C gamma 2)
- PLLP (plasmolipin)
- POU5F2 (POU domain class 5, transcription factor 2)
- PPEF2 (protein phosphatase with EF-hand domain 2)
- PPP1R26P1 (protein phosphatase 1 regulatory subunit 26 pseudogene 1)
- PSMD10P1 (proteasome 26S subunit, non-ATPase, 10 pseudogene 1)
- RC3H1 (ring finger and CCCH-type domains 1)
- RIMBP3C (RIMS binding protein 3C)
- RPS16P5 (ribosomal protein S16 pseudogene 5)
- SACK1A (scaffolding CK1 anchoring protein A)
- SMAD2 (SMAD family member 2)
- SMG1P1 (SMG1 pseudogene 1)
- SMG1P3 (SMG1 pseudogene 3)
- SNRPGP18 (small nuclear ribonucleoprotein polypeptide G pseudogene 18)
- SPATA31G1 (SPATA31 subfamily G member 1)
- TAS2R13 (taste 2 receptor member 13)
- TAS2R18P (taste 2 receptor member 18, pseudogene)
- TAS2R30 (taste 2 receptor member 30)
- TAS2R50 (taste 2 receptor member 50)
- TAS2R63P (taste 2 receptor member 63, pseudogene)
- TMEM14EP (transmembrane protein 14E, pseudogene)
- VCPIP1 (valosin containing protein interacting protein 1)
- WDPCP (WD repeat containing planar cell polarity effector)
- WDR74 (WD repeat domain 74)
- ZNF124 (zinc finger protein 124)
- ZNF354B (zinc finger protein 354B)
- ZNF460 (zinc finger protein 460)
- ZNF557 (zinc finger protein 557)
- ZNF75BP (zinc finger protein 75B, pseudogene)
